Set: ccdc6
Species: Homo sapiens
Database: Harmonizome dataset GeneRIF Biological Term Annotations
Description: coiled-coil domain containing 6. This gene encodes a coiled-coil domain-containing protein. The encoded protein is ubiquitously expressed and may function as a tumor suppressor. A chromosomal rearrangement resulting in the expression of a fusion gene containing a portion of this gene and the intracellular kinase-encoding domain of the ret proto-oncogene is the cause of thyroid papillary carcinoma.[provided by RefSeq, Sep 2010] (NCBI Entrez Gene Database, 8030)
Set type: biological term
Association: gene-biological term associations from literature-supported statements describing functions of genes
Measurement: association by literature curation

Genes (8):
- CCDC6 (coiled-coil domain containing 6)
- CREB1 (cAMP responsive element binding protein 1)
- FBXW7 (F-box and WD repeat domain containing 7)
- H2AX (H2A.X variant histone)
- HDAC1 (histone deacetylase 1)
- NCOA4 (nuclear receptor coactivator 4)
- RET (ret proto-oncogene)
- SFN (stratifin)
